# NFATC3 (nuclear factor of activated T cells 3)

Organism: Homo sapiens
Source: ChEA3 tissue library, prostate
Content: genes co-expressed with the factor in samples of this tissue

Co-expressed genes (300):
CD99P1, RPL23AP51, SIGLEC6, RP13-33H18.1, RP11-697N18.3, CLDN34, RP11-407P15.1, RP11-157L3.6, DEFB109B, RP11-303G3.6, PARP4P3, OR8T1P, RP11-605P22.1, CHST4, ARSLP1, AC025263.3, RP11-382B18.5, RP11-15B24.3, WFIKKN2, BPIFB9P, PPP1R2P1, CLCP1, CAPN3, IGKJ2, HSFY2,
RP11-433C9.3, RP11-402G3.5, RP11-505K9.4, RP11-192I24.1, DEFB131A, REG3A, RP11-506K19.1, RP5-937E21.8, AC055876.1, RP11-586K12.13, AC004381.8, RP1-172N19.1, RP11-536C10.20, XX-FW81066F1.2, GLUD1P6, RP11-1221G12.2, ALPI, CYP2G1P, TRGV5, RP11-403P17.5, RP13-210D15.9, CSH1, RAB40AL, BMS1P21, TRGV1,
PFN1P3, TMEM247, AP005242.1, RP11-343C2.7, AL365273.1, CTD-2313N18.7, ABCB1, RP13-210D15.4, RP11-403I13.4, SIGLEC22P, AC073135.8, CICP6, RP11-481L19.3, CSPG4P5, EEF1DP7, RBMY2BP, FGF10, RP11-236F9.2, GOLGA8M, PKD1L3, OR6E1P, AC016582.2, PGA5, RP11-795F19.5, CTD-2649C14.1,
AC093063.2, RP11-123K3.4, GS1-124K5.8, RP11-741G21.1, CTD-2547E10.6, RP11-182J1.14, CTD-2666L21.1, ZNF512, CTD-2285G11.1, DEFB109D, RP11-536C10.12, ENPP7P1, RP11-342A23.1, ANKRD62P1, AC007228.8, ADGRG3, LDC1P, RP11-100G15.10, RP11-474N8.9, RP11-885B4.2, FDPSP7, RP11-215A19.2, CYP4A26P, FAM238A, AC005779.2,
CSH2, FAM74A3, RP11-844P9.2, RP11-508N22.9, GS1-600G8.4, RP4-614O4.11, IGKJ1, FAM90A2P, IDI2, IDSP1, RP13-228J13.10, EEF1DP2, IL21, OR5BT1P, OR2A1, RP11-727A23.8, MRPL35P3, SLC6A21P, RP11-23J9.6, RP4-809F18.1, AC090774.2, UBE2Q2P6, ANTXRLP1, GOLGA2P2Y, ENDOU,
ANKFN1, SPDYE18, SAA2-SAA4, ACKR5, TSSK1B, LINC00674, CYP4F24P, ATXN3L, CR848007.2, SMIM2, RP11-402G3.3, GOLGA8O, OR5BK1P, ENPP7P7, RP11-77K12.5, PPP1R2P4, SMURF2P1, OR7E101P, C5orf67, BMS1P3, RPL23AP11, GPR79P, AF011889.5, TRDC, RP11-23J9.7,
RP11-212P7.1, GS1-259H13.13, HCG27, AC023908.1, C3orf85, ZFP90, RP1-37E16.12, RP11-106M3.2, AC010642.2, RP11-193F5.4, FAM187B2P, BCRP7, MRPL42P4, RP11-73B2.6, INHCAP, OR9K1P, PTP4A1P6, RP11-403F21.4, RNASE4, CLEC19A, CCDC33, CTXN2, NKAPP1, UGT2A3, LILRA4,
TPTE2P5, BMS1P7, RFPL1, GPR65, NME2P1, RP11-64D22.5, KLF17P2, AP002884.2, ULK4P1, RP11-69H7.2, ANKRD18CP, RPL13P6, ZNF705A, LGALS17A, RP11-145E5.5, GRIFIN, NR2E3, ENPP7P3, RP11-141C7.5, TBC1D26, RP11-392E22.5, RP11-343C2.9, ZNF839P1, TSSK2, ESRRAP2,
OR5E1P, PGBD4P3, UBE2Q2P11, ENPP7P4, RP11-369J21.13, PCBP2, RP3-370M22.8, TEX21P, MALRD1, DMBT1, SPTLC1P1, MIPEPP3, LGALS9DP, PPP2R2D, CTD-2104P17.1, PIK3R6, RRN3P2, ZFP92, RP11-266K4.1, PRSS51, RP11-727A23.1, PYY2, CELF6, KIZ, RP11-98L5.5,
RP11-100G15.12, CCDC196, DEFB109A, CLEC20A, PARGP1, OR7E12P, MOXD2P, TCAF2P1, ULK4P2, DASS-23B5.1, RP11-401E9.3, ZBTB32, RP11-529H20.3, ZCCHC18, UBE2Q2P16, RP11-404P21.9, CTB-161M19.2, CASP8AP2, RP11-330M2.4, TRGV3, REP15, GS1-114I9.3, CSPG4P13, FIGNL2, TCP10L,
ATE1OSP, AC009120.3, ACOT6, BMS1P2, ADAM20P1, FAM86KP, SEPTIN7P6, RAB28P5, DCP1A, VPS11, KRT8P47, RP11-119D9.4, HMGN2P27, RPSAP41, MRPS31P4, RP11-346J10.2, CDX1, RP11-477J21.2, GUCY2C, OR52V1P, OR5AH1P, RP11-81A22.5, RP11-55J15.2, ZNF518A, IMPA1P1,
GCSHP3, BBOF1, RP11-113C12.4, ADAD2, RP11-1223D19.1, NRN1L, ENPP7P2, CICP4, SIGLEC17P, CADM3, SRP54-AS1, MGAM2, NINJ2, RP11-848P1.9, CCL27, AGAP13P, AC093724.2, SASH3, RNF186, PTCHD3P1, AC000095.12, GIMD1, PTMAP3, AC027682.1, HAND2
